Gene group: MCM family (MCM)
Species: Homo sapiens
Database: HGNC gene groups
Description: References: PMID:26222030.
Identifier: HGNC group 1085
Parent terms: subgroup of Helicases

Members (9):
MCM4, MCM5, MCM9, MCM2, MCM7, MCM6, MCM8, MCM3, MCMDC2
